abnormal ventral pancreas topology
Mus musculus, Mouse Genome Informatics, Mammalian Phenotype annotations of single-gene genotypes

abnormal location or orientation of the transient embryonic structure that fuses with the dorsal pancreas during development to form a single organ

Identifier: MP:0013868
Synonyms: abnormal ventral pancreatic bud topology
Parent terms: is a abnormal pancreas topology; is a abnormal ventral pancreas morphology

Genes whose perturbation gives this phenotype (1):
- Cfap53 (cilia and flagella associated protein 53): Cfap53<em1(IMPC)Wtsi>/Cfap53<em1(IMPC)Wtsi>
